Organism: Rattus norvegicus
Source: miEAA, GO Annotations indirect mature

microRNAs (1):
rno-miR-141-3p

microRNA set: non-sequence-specific DNA binding, bending (GO:0044378)
